Organism: Homo sapiens
Source: Harmonizome dataset DisGeNET Gene-Disease Associations
Set type: disease
Association: gene-disease associations curated from genetic association studies
Measurement: genetic association by data aggregation from genome-wide association and other genetic association studies

Genes (174):
ADAMTS18, ALG9, AMER1, AP3B1, ARID1B, ASCL1, ASXL1, ASXL2, ASXL3, ATN1, ATRX, B3GALNT2, B3GLCT, B3GNT1, BCL11B, BCOR, BLTP1, BMP2, BRAF, BUB1B, C2CD3, CBL, CCNK, CD96, CDC42,
CDC45, CDC6, CDH11, CDK10, CDK13, CDT1, CHD7, CHST14, CLASP1, COG5, COL4A1, CPLANE1, CPT2, CRPPA, DAG1, DHCR24, DHCR7, DIS3L2, DOK7, DPF2, DVL1, DVL3, EBF3, ECE1, EDN3,
ESCO2, EXOSC2, FAM20C, FBN1, FBXO11, FGFR1, FHL1, FKRP, FKTN, FLNA, FRMD4A, FZD2, GDNF, GMNN, GNAI3, GPC6, GPX4, HERC1, HRAS, HSPG2, HUWE1, ITCH, KAT6A, KAT6B, KCNH1,
KDM6A, KMT2D, KRAS, LARGE1, LRP2, LZTR1, MAB21L1, MAP3K7, MAPRE2, MBTPS1, MED25, MGAT2, MITF, MPDZ, MRAS, MRPS22, MUSK, MVK, MYCN, MYOD1, NF1, NOTCH3, NSDHL, NUP88, NXN,
OFD1, ORC1, ORC4, ORC6, PEX1, PEX26, PEX3, PHIP, PHOX2B, PIEZO2, PIGN, PIGS, PIGV, PLAA, PLCB4, POGZ, POLE, POLR3A, POMGNT1, POMGNT2, POMK, POMT1, POMT2, PPM1D, PPP1CB,
PPP2R3C, PTPN11, PUF60, PYCR1, QARS1, RAB3GAP2, RAF1, RAPSN, RBM10, RET, ROR2, RPS28, RUSC2, RXYLT1, SF3B4, SHOC2, SIX2, SKI, SLC25A24, SMG9, SMOC1, SNRPB, SOX11, SOX4, SOX5,
SPECC1L, SRCAP, SYNGAP1, TAPT1, TBCE, TBL1XR1, TCF20, TCTN3, TFAP2A, TLK2, TMCO1, TMEM165, TMEM237, TMEM94, TRRAP, TTPA, TUBB, UBA5, UNC80, USP9X, WAC, WNT5A, XYLT2, YY1

Gene list: Posteriorly Rotated Ear
Link: https://www.disgenet.org/browser/0/1/0/C0431478
